# TOV21G

Organism: Homo sapiens
Source: Harmonizome dataset CCLE Cell Line Gene Expression Profiles
Set type: cell line
Association: gene-cell line associations by differential expression of gene across cell lines
Measurement: gene expression by microarray

This cell line was initiated in October of 1991 from a patient of French-Canadian descent with no family history of ovarian cancer. (BRENDA Tissue and Enzyme Source Ontology, BTO_0005183)

High expression (239):
BEAN1, CCHCR1, MICU1, CASTOR1, CUEDC2, ADAM21, ACOT9, SYCE1L, IAPP, SCIN, GALNT11, OGDHL, KIFBP, DNAH5, FKBP1B, LANCL1, NXNL2, OLIG3, GTF2E1, ATP5MG, BEGAIN, GINM1, VPS26A, COMP, GUCA1C,
CARMIL1, POU3F3, TMEM9, NPNT, DISP1, TNNI3, FIBCD1, HOXA6, PLEKHA1, HOXA7, RHOB, FGB, XKR4, RELN, NALF1, CSGALNACT1, SLCO1A2, TBL1X, LOC100506371, ATP11A, ADAP2, PAX2, SMTNL2, TLX3, CILP2,
INSL4, PDE1A, SPDL1, DOCK1, NDUFB4, NDUFB8, PDK4, FUOM, RAB9A, MGMT, RSPH14, CCM2L, ATP8B3, COQ2, TRIM45, CYS1, SDHAF4, BICC1, POGLUT2, ACADL, HOXA5, LOC100505555, ZCWPW2, MTMR10, VPS25,
SLF2, NAA40, GPRC5C, DPCD, DIAPH2, HLA-DMB, LAMA1, MRPL33, TEX30, KCNH1, LINC00488, FGFR1, PHYHD1, AKAP5, PTTG1, LAMA3, FAM66C, RPL10, ADAMTS9, SLCO4A1, ZHX3, IQUB, CYP2C9, ABCA3, PTS,
EFHB, KCNIP1, ZMYM3, HNF1B, COPS4, PREX2, ANKRD52, NR2F2, TRPT1, KRT222, SLC25A30, WDR25, IGFN1, FAAP20, RABL3, PTTG3P, GAS2L3, B4GALT4, ZMYND11, SLC48A1, B3GALT5-AS1, WDR91, ACBD5, GPC4, HOGA1,
ZFP2, SCN4B, PDZK1IP1, PPM1J, BFSP1, ADH6, HPS6, ASTN2, DRC12, METTL15, DIP2C, FLRT3, PTPN3, LRRC75B, CTPS2, C12orf75, SPRY1, RLN2, MORN4, SGIP1, CDKN1A, TLE6, POLL, PGM5, CERS5,
RND2, PITPNM1, LAMTOR5, LOC100132735, GSTO2, SLC25A28, ATXN10, DEFB1, RGS14, MAEL, GALNT14, SPINK13, CLEC4E, TRAPPC1, CDKN2AIP, PFKP, PCBD1, HSBP1, MSR1, KLHL7, CASP9, FAM9B, STC1, ZNF823, FHIT,
FAM110C, MRPL43, MAL, FTH1, POU3F2, PICSAR, RRAS, HABP4, LOC100422737, CRYZ, TSPAN12, CUL2, DENND10P1, UBA1, WWC2, BIVM, LINC00163, CDK16, HKDC1, MMS19, B3GNT4, MSRB2, EN2, LOC100506476, NAPEPLD,
EFCAB13, GABARAPL1, CYREN, ID4, GPR162, PAX8, PDIA5, GPX7, NPHP1, ECD, LOC728730, IMMP2L, LZTS2, TTBK2, DNER, MARCHF2, ACTR1A, HOXA10, NEDD4, SSC4D, SLC44A5, PBLD, SPNS2, RASL11B, CPS1-IT1,
BARX1, ZNF25, PCK1, SLC17A3, SLC12A3, RAB40B, NEK3, TCAIM, CPS1, CXCL2, PFKFB3, PRDX3, ISYNA1, AK7

Low expression (282):
CDK12 ZNF366 MYH9 BOLA1 TOGARAM1 NLRP6 ASCL1 EPM2AIP1 LOC340107 H2BC9 H2BC12 PDC HGFAC ZNF302 OOEP ROBO4 FAM184A REG1A CHRNA1 CRHR2 LOC253044 P2RY13 FAM131A AFM LOC100507389
ZNF485 CCDC13 HYAL6P SLC25A46 SOST SNED1 RNF148 PLA2G2F NANOS2 CASP16P LOC286178 TAFA5 HSPH1 ENKD1 WDR5B ACBD3 FANCF ANO2 EMILIN2 SLC6A15 CASR ARMH1 DBH EEA1 CHCHD5
LINC00540 CASP12 POM121L9P CLK1 RXFP2 SLC6A1 CASP5 DCC WFDC8 ANKRD31 TRAV5 TTYH1 OBP2B XCL1 SPOP RETNLB MPPED1 AVIL ZFYVE28 CENPBD1P LINC02693 TRMT61A KRT78 ZSCAN12 ZNF300P1
LRRC4C CCL24 MAG MTDH FMN1 MGC34800 DCLK3 SMG5 ATP13A4 KLRF1 FXYD7 TBX10 ZNF222 DNHD1 LOC286177 GDAP1 LHCGR ERVW-1 TEX26-AS1 MYH16 H2BC3 SLC10A7 NEURL1 KLF12 ZSWIM3
LRRC3B SCML4 CNTN1 GPC5 BTNL8 TOMM70 TMCO1 MAFG H2BC10 MYBPC1 SH2D1B H1-9P PCDHGA11 HS3ST3B1 SPAG16 FBLL1 KRT16 GPR101 NTPCR SEMG2 MSANTD1 PHKA1-AS1 SRCAP APOBEC4 MYT1
NCR1 LOC100130992 MLH1 HEATR4 DEFA6 TG ZFP69 TRAV34 LINC00184 ART4 ADAMTSL1 HAO2 GRIK2 FGF19 RAE1 PRAMEF12 CCDC87 XIRP2 TRPC5 GABRA3 SPRR2G KLC3 FCRLA PRMT8 LOC648987
ZNF513 MVK GLYAT H1-1 SLC7A6 OSBPL8 DRC9 ERG KCNS2 PER2 ARID1A KCNJ12 APOB LDLR LRGUK DCAF12L2 RALGAPB SYTL5 JAK1 EPCIP CRMP1 TMPRSS11B HMCN2 RUNX1T1 STK11
STAR GRM5 KCNAB1 ZBBX IGF1 ITGAX KCNK13 GTF3C2 SYNPO2L LYPLAL1 FSHR VNN3P ONECUT1 PIGM LOC339666 DNAJC3-DT FAM187B SAMSN1 NOXRED1 RASGEF1C IPO11 ZNF223 ZNF140 KPTN TENT5C
CYLC2 MYBPH PPP1R15B ZNF232 ZNF439 DACT1 ARHGEF15 LYZL4 SYT6 KCNH5 ISG20L2 S100A9 PIP KIF26A CRTAM LOC100379224 OR52A1 ZNF70 LOC286114 GCNA PHYHIPL MALRD1 BAG5 CD37 PTCHD1
C16orf89 ITPKA LGALS14 ZBTB7C-AS2 MUCL3 A2M DIAPH1 SPTSSB LOC100506406 TMEM213 CARD18 IGSF9 ARHGAP25 PDE1C HJV ZMYND15 ACTL9 SLA2 CPXCR1 DPEP2 ADGRF5 LDAH ANKRD34C NME3 LOC100506834
L3MBTL4 IGFL1 CENPQ ZNF35 SLC2A4 GREM2 RTL3 CCDC91 FAM186B FEM1A SLC30A8 H2BC7 ACAP3 MYH3 CCDC97 PIGY AFF2 CALR3 RPRD1B DIO3OS ADA2 PTPRT ACKR5 GSTM5 TEKT1
REXO4 LINC00347 LOC100631378 ENPP1 APCDD1L ZNF568 IL5
